Bromus inermis: curated Gene Ontology annotations
Source: UniProt-GOA
Evidence codes: ISS sequence or structural similarity

phosphoglucomutase activity (molecular function, GO:0004614)
- PGM1 (Phosphoglucomutase, cytoplasmic): enables, ISS

cytoplasm (cellular component, GO:0005737)
- PGM1: located in, ISS
